double-stranded DNA binding
Escherichia coli K-12, Gene Ontology annotations

Binding to double-stranded DNA.

Identifier: GO:0003690
Synonyms: dsDNA binding
Parent terms: is a DNA binding
Child terms with annotated genes: double-stranded methylated DNA binding (2); mismatched DNA binding (4); hemi-methylated DNA-binding (3); sequence-specific double-stranded DNA binding (173)
Aspect: molecular function
Evidence codes: IBA biological aspect of ancestor; IDA direct assay; IEA electronic annotation; IMP mutant phenotype; IPI physical interaction

Genes annotated directly (10):
- cas3 (CRISPR-associated endonuclease/helicase Cas3): enables, IDA PMID:21699496
- cedA (cell division modulator): enables, IDA PMID:15865419
- iscR (DNA-binding transcriptional dual regulator IscR): enables, IEA
- mazE (antitoxin of the MazF-MazE toxin-antitoxin system MazE): enables, IMP PMID:12743116
- mutS (DNA mismatch repair protein MutS): contributes to, IBA
- nrdR (NrdR transcriptional repressor): enables, IDA PMID:17496099; IBA
- nsrR (DNA-binding transcriptional regulator NsrR): enables, IEA
- rdgC (nucleoid-associated protein RdgC): enables, IDA PMID:12554673; IBA
- rsmA (16S rRNA (A(1518)/A(1519))-N(6)-dimethyltransferase): enables, IDA PMID:17890303
- yejK (nucleoid-associated protein YejK): enables, IDA PMID:24043617; IBA

Complexes and other annotated entities (3):
- HU complex, variant hupAB: enables, IPI PMID:27482541
- HU complex, variant hupA: enables, IPI PMID:27482541
- Cascade complex: enables, IPI PMID:26863189

Further genes annotated to more specific terms (178):
aaeR, abgR, acrR, adiY, agaR, appY, araC, arcA, argR, ascG, atoC, baeR, basR, bdcR, betI, bglJ, birA, btsR, cadC, cbl, cecR, chbR, citR, comR, cpxR,
cra, creB, csgD, csqR, cueR, cusR, cysB, cytR, deoR, dgoR, dhaR, dinJ, dnaA, dnaC, ebgR, envY, eutR, exuR, fadR, feaR, fecI, fhlA, fimZ, fis, fliZ,
fnr, frmR, fucR, fur, gadW, gadX, galR, galS, glaR, glcC, glnG, glrR, gntR, H-NS, higA, hipA, hipB, hprR, hspQ, hyfR, hypT, idnR, ihfA, ilvY, insI1,
kdpE, lacI, leuO, lexA, lgoR, lldR, lrhA, lrp, lsrR, malI, mcbR, mcrB, melR, metR, modE, mraZ, mutL, mutY, nadR, nanR, narL, narP, nikR, norR, ompR,
oxyR, paaX, pdeL, pdhR, phoB, phoP, prpR, pspF, ptrR, punR, purR, putA, pyrR, qseB, rbsR, rclR, rcnR, rcsB, relB, relE, rhaR, rhaS, rpoD, rpoH, rpoN,
rpoS, rspR, rssB, rstA, rtcR, rutR, seqA, sgcR, sgrR, slmA, soxS, srlR, stpA, tdcA, torR, torT, treR, tyrR, uhpA, uidR, ulaR, uvrY, uxuR, xisR, xylR,
xynR, yafC, yahB, ybcM, ybeF, yciT, ycjW, ydaV, ydeO, ydiP, ydjF, yeeY, yeiE, yfiE, ygbI, ygeV, yhaJ, yidL, yidZ, yieP, yijO, yjhU, yjjQ, ypdC, yqhC,
zntR, zraR, zur
